GO term: midbrain morphogenesis
Species: Mus musculus
Database: Gene Ontology annotations
Description: The developmental process by which a midbrain is generated and organized.
Identifier: GO:1904693
Parent terms: is a anatomical structure morphogenesis; part of midbrain development; part of brain morphogenesis
Aspect: biological process
Evidence codes: IMP mutant phenotype

Genes annotated directly (1):
- Sos1 (SOS Ras/Rac guanine nucleotide exchange factor 1): acts upstream of or within, IMP PMID:9030684
